Set: BLOOD MODULE 3 5 UNDETERMINED
Species: Homo sapiens
Database: SignatureDB (Staudt laboratory)

Genes (13):
- ADCY3
- SPACA9
- FLOT1
- H3-3A
- HBA1
- HBA2
- HBB
- LOC100505854
- NCOA1
- PARD6A
- SET
- TOMM40
- TPT1
